ERBB3:ERBB2 complex (GO:0038143)
Mus musculus, miEAA, GO Annotations indirect mature

microRNAs (1):
- mmu-miR-22-3p
